# L-asparagine catabolic process

Organism: Drosophila melanogaster
Source: Gene Ontology annotations
Aspect: biological process
Evidence codes: IBA biological aspect of ancestor; ISS sequence or structural similarity

The chemical reactions and pathways resulting in the breakdown of L-asparagine.

Genes annotated directly (1):
- CG7860 (uncharacterized protein): involved in, ISS; IBA

Identifier: GO:0006530
Synonyms: asparagine breakdown; asparagine catabolism; asparagine degradation
Parent terms: is a amino acid catabolic process; is a proteinogenic amino acid catabolic process
